Organism: Rattus norvegicus
Source: Gene Ontology annotations
Aspect: molecular function
Evidence codes: IDA direct assay; IEA electronic annotation; ISO sequence orthology

Genes annotated directly (2):
- Slc16a10 (solute carrier family 16 member 10): enables, IDA PMID:11278508; IEA; ISO
- Slc43a2 (solute carrier family 43 member 2): enables, IEA; ISO

GO term: L-phenylalanine transmembrane transporter activity
Enables the transfer of L-phenylalanine from one side of a membrane to the other. L-phenylalanine is 2-amino-3-phenylpropanoic acid.
Identifier: GO:0015192
Synonyms: L-phenylalanine permease activity
Parent terms: is a aromatic amino acid transmembrane transporter activity; is a L-amino acid transmembrane transporter activity
